mmu-miR-325-5p
Mus musculus, DIANA-TarBase v9

Targets supported by HITS-CLIP (1):
- Kbtbd2 (kelch repeat and BTB (POZ) domain containing 2)
